# axon choice point recognition

Organism: Homo sapiens
Source: Gene Ontology annotations
Aspect: biological process
Evidence codes: IBA biological aspect of ancestor

The recognition of molecules at a choice point by an axon growth cone; at a choice point the growth cone determines the direction of its future growth.

Genes annotated directly (1):
- GAP43 (growth associated protein 43): involved in, IBA

Further genes annotated to more specific terms (4):
- APP (amyloid beta precursor protein)
- ROBO1 (roundabout guidance receptor 1)
- ROBO2 (roundabout guidance receptor 2)
- ROBO3 (roundabout guidance receptor 3)

Identifier: GO:0016198
Parent terms: is a neuron recognition; part of axon guidance
Child terms with annotated genes: axon midline choice point recognition (4)
